U12-type precatalytic spliceosome
Mus musculus, Gene Ontology annotations

A spliceosomal complex that is formed by the recruitment of the preassembled U4atac/U6atac.U5 tri-snRNP to the U12-type prespliceosome. Although all 5 snRNPs are present, the precatalytic spliceosome is catalytically inactive. The precatalytic spliceosome includes many proteins in addition to those found in the U11, U12 and U4atac/U6atac.U5 snRNPs.

Identifier: GO:0071016
Synonyms: minor precatalytic spliceosome
Parent terms: is a U12-type spliceosomal complex; is a precatalytic spliceosome
Aspect: cellular component
Evidence codes: IEA electronic annotation; ISO sequence orthology

Genes annotated directly: part of, IEA; ISO (27):
Cenatac Ddx23 Phf5a Prpf3 Prpf31 Prpf4 Prpf4b Prpf6 Prpf8 Sart1 Scnm1 Sf3b2 Sf3b3 Sf3b4 Sf3b5 Sf3b6 Snrnp200 Snrnp35 Snrnp40 Snrnp48 Snrpb Snrpd2 Snrpd3 Snu13 Txnl4b
Usp39 Zmat5

Genes annotated directly: part of, ISO (8):
- Snrnp25 (small nuclear ribonucleoprotein 25 (U11/U12))
- Snrpf (small nuclear ribonucleoprotein polypeptide F)
- Snrpd1 (small nuclear ribonucleoprotein D1)
- Snrpg (small nuclear ribonucleoprotein polypeptide G)
- Pdcd7 (programmed cell death 7)
- Eftud2 (elongation factor Tu GTP binding domain containing 2)
- Sf3b1 (splicing factor 3b, subunit 1)
- Snrpe (small nuclear ribonucleoprotein E)
